# HP_OVAL_FACE

Organism: Homo sapiens
Source: MSigDB 2026.2.Hs, Human Phenotype Ontology

Oval face. A face with a rounded and slightly elongated outline. [https://orcid.org/0000-0002-0736-9199]

Members (19):
- CNTN1 (contactin 1)
- SH2B1 (SH2B adaptor protein 1)
- TP63 (tumor protein p63)
- HYOU1 (hypoxia up-regulated 1)
- TSPEAR (thrombospondin type laminin G domain and EAR repeats)
- ADARB1 (adenosine deaminase RNA specific B1)
- EBF3 (EBF transcription factor 3)
- SLC25A12 (solute carrier family 25 member 12)
- B3GALT6 (beta-1,3-galactosyltransferase 6)
- SOX18 (SRY-box transcription factor 18)
- ATXN7L3 (ataxin 7 like 3)
- PUF60 (poly(U) binding splicing factor 60)
- NFIX (nuclear factor I X)
- PTBP1 (polypyrimidine tract binding protein 1)
- SPEN (spen family transcriptional repressor)
- MAU2 (MAU2 sister chromatid cohesion factor)
- SPTBN1 (spectrin beta, non-erythrocytic 1)
- CASK (calcium/calmodulin dependent serine protein kinase)
- EXOC2 (exocyst complex component 2)

Exact source: HP:0000300
